Organism: Sus scrofa
Source: Gene Ontology annotations
Aspect: biological process
Evidence codes: IEA electronic annotation

Genes annotated directly (1):
- PRICKLE1 (prickle planar cell polarity protein 1): involved in, IEA

GO term: polarized secretion of basement membrane proteins in epithelium
The basement membrane constituent secretion in which there is a restriction or targeting of basement membrane proteins for controlled release on the basal side of polarized epithelium.
Identifier: GO:0061865
Parent terms: is a basement membrane constituent secretion
